Organism: Homo sapiens
Source: miEAA, miRPathDB Reactome mature

microRNAs (83):
- hsa-miR-101-3p
- hsa-miR-106b-5p
- hsa-miR-1304-5p
- hsa-miR-130a-3p
- hsa-miR-135a-5p
- hsa-miR-135b-5p
- hsa-miR-144-5p
- hsa-miR-145-5p
- hsa-miR-148a-3p
- hsa-miR-154-5p
- hsa-miR-155-5p
- hsa-miR-15a-5p
- hsa-miR-15b-5p
- hsa-miR-16-5p
- hsa-miR-17-5p
- hsa-miR-185-5p
- hsa-miR-18a-5p
- hsa-miR-195-5p
- hsa-miR-199a-5p
- hsa-miR-19a-3p
- hsa-miR-19b-3p
- hsa-miR-200a-5p
- hsa-miR-200b-3p
- hsa-miR-200b-5p
- hsa-miR-200c-3p
- hsa-miR-203a-3p
- hsa-miR-205-5p
- hsa-miR-2054
- hsa-miR-20a-5p
- hsa-miR-20b-5p
- hsa-miR-21-5p
- hsa-miR-23b-3p
- hsa-miR-24-3p
- hsa-miR-27a-3p
- hsa-miR-27b-3p
- hsa-miR-29b-1-5p
- hsa-miR-29b-3p
- hsa-miR-301a-3p
- hsa-miR-301b-3p
- hsa-miR-302b-5p
- hsa-miR-302d-5p
- hsa-miR-31-3p
- hsa-miR-31-5p
- hsa-miR-3121-3p
- hsa-miR-323a-3p
- hsa-miR-33a-3p
- hsa-miR-34a-3p
- hsa-miR-34c-5p
- hsa-miR-3666
- hsa-miR-3678-3p
- hsa-miR-369-3p
- hsa-miR-374b-5p
- hsa-miR-376c-3p
- hsa-miR-424-5p
- hsa-miR-429
- hsa-miR-4295
- hsa-miR-449a
- hsa-miR-452-5p
- hsa-miR-454-3p
- hsa-miR-4699-3p
- hsa-miR-4799-5p
- hsa-miR-488-3p
- hsa-miR-497-5p
- hsa-miR-5002-3p
- hsa-miR-503-5p
- hsa-miR-519d-3p
- hsa-miR-5692b
- hsa-miR-5692c
- hsa-miR-574-3p
- hsa-miR-590-5p
- hsa-miR-615-3p
- hsa-miR-629-5p
- hsa-miR-653-5p
- hsa-miR-6716-5p
- hsa-miR-675-5p
- hsa-miR-6750-5p
- hsa-miR-6765-5p
- hsa-miR-6816-3p
- hsa-miR-6822-5p
- hsa-miR-7973
- hsa-miR-92a-3p
- hsa-miR-93-5p
- hsa-miR-99a-5p

microRNA set: Signaling by TGF-beta family members
